microRNA set: CFAP58
Species: Homo sapiens
Database: miEAA, miRTarBase mature

microRNAs (1):
hsa-miR-335-5p
